Organism: Drosophila melanogaster
Source: Alliance of Genome Resources curated wild-type expression (part 2 of 2)

Genes expressed here, continued:
- Rop (Ras opposite): (oogenesis, in situ reporter) PMID:8404533; (adult stage, in situ reporter) PMID:8404533
- VhaSFD: (oogenesis, in situ reporter); (adult stage, in situ reporter)
- grau: (oogenesis, in situ reporter) PMID:10683177; (adult stage, in situ reporter) PMID:10683177
- lqfR: (oogenesis, immunohistochemistry) PMID:22043285
- Fs(2)Ket: (oogenesis, immunohistochemistry) PMID:11102382
- vvl: (oogenesis, RNA in situ) PMID:24945799
- wde: (oogenesis, immunohistochemistry) PMID:19750210
- kst: (adult stage, protein expression) PMID:9053311; (adult stage, protein expression) PMID:9348534; 3 more
- Baldspot: (oogenesis stage S13C, RNA in situ) PMID:17666430; (oogenesis stage S13, RNA in situ) PMID:17666430; 10 more
- Hsp83: (oogenesis, immunohistochemistry) PMID:19101615
- RpL10Ab: (oogenesis stage S12A, immunohistochemistry) PMID:21726559; (oogenesis stage S11, immunohistochemistry) PMID:21726559; 16 more
- arm: (oogenesis, immunohistochemistry) PMID:8269848; (adult stage, immunohistochemistry) PMID:8269848; 2 more
- Cp38: (oogenesis stage S12, RNA in situ); (oogenesis stage S10B, RNA in situ); 11 more
- Fcp3C: (oogenesis, northern) PMID:3119397; (adult stage, northern) PMID:3119397
- Tango1: (oogenesis stage S7, immunohistochemistry) PMID:23369713; (oogenesis stage S8, immunohistochemistry) PMID:23369713; 1 more
- egg: (oogenesis, immunohistochemistry) PMID:17164421
- Pax: (adult stage, immunohistochemistry) PMID:15657426
- ed: (oogenesis stage S10B, immunohistochemistry) PMID:18267086
- Sry-beta: (oogenesis stage S9, in situ reporter) PMID:7700229; (oogenesis stage S7, in situ reporter) PMID:7700229; 3 more
- Msp300 (Muscle-specific protein 300 kDa): (oogenesis, immunohistochemistry) PMID:18820478
- mys (myospheroid): (oogenesis stage S8, immunohistochemistry) PMID:26952981; (oogenesis, immunohistochemistry) PMID:19035354; 9 more
- Sry-delta: (adult stage, immunohistochemistry) PMID:2511050; (oogenesis, immunohistochemistry) PMID:2511050
- dom: (adult stage, immunohistochemistry) PMID:11262242
- cpo (couch potato): (adult stage, in situ reporter) PMID:2517254; (oogenesis stage S10, in situ reporter) PMID:2517254
- stmA: (oogenesis, RNA in situ) PMID:9883579; (adult stage, RNA in situ) PMID:9883579
- qkr58E-3: (oogenesis, immunohistochemistry) PMID:16834570
- chic: (oogenesis, western) PMID:7600952; (adult stage, western) PMID:7600952
- Rab11: (oogenesis, immunohistochemistry) PMID:18640060; (oogenesis stage S10, immunohistochemistry) PMID:19039786
- vri: (adult stage, RNA in situ) PMID:9258679; (oogenesis stage S8, RNA in situ) PMID:9258679
- Dref: (oogenesis, immunohistochemistry) PMID:23226617; (adult stage, immunohistochemistry) PMID:23226617
- lncRNA:Hsromega: (oogenesis, in situ reporter) PMID:8641048
- ph-d: (oogenesis stage S10, RNA in situ) PMID:28305949; (adult stage, RNA in situ) PMID:28305949; 9 more
- toc: (oogenesis stage S7, RNA in situ) PMID:9362455
- tsl: (oogenesis, in situ reporter) PMID:8276237; (oogenesis, RNA in situ) PMID:8276237; 2 more
- sosie: (oogenesis stage S8, in situ reporter) PMID:23213377; (oogenesis stage S9, in situ reporter) PMID:23213377
- Socs36E (Suppressor of cytokine signaling at 36E): (oogenesis stage S8, in situ reporter) PMID:23583584; (oogenesis stage S5, in situ reporter) PMID:23583584
- Vml: (oogenesis stage S10, RNA in situ) PMID:19540119
- aop: (oogenesis, immunohistochemistry) PMID:10079364
- VhaAC45: (adult stage, in situ reporter); (oogenesis, in situ reporter)
- ndl: (oogenesis stage S8, RNA in situ) PMID:7671306; (oogenesis stage S7, RNA in situ) PMID:7671306; 2 more
- CG34056: (adult stage, RNA in situ) PMID:18985719
- fl(2)d: (oogenesis, immunohistochemistry) PMID:15778853
- Rbfox1: (oogenesis, immunohistochemistry) PMID:20724451; (oogenesis, in situ reporter) PMID:20724451
- Atpalpha: (oogenesis stage S12A, in situ reporter) PMID:15857915; (oogenesis stage S10, in situ reporter) PMID:15857915; 15 more
- Kr: (oogenesis, in situ reporter) PMID:12324945
- Cp19: (adult stage, RNA in situ); (oogenesis stage S14, RNA in situ); 1 more
- twin: (oogenesis stage S10, immunohistochemistry) PMID:15215893
- papi: (oogenesis, immunohistochemistry) PMID:21447556
- tud: (oogenesis stage S12, RNA in situ) PMID:1936993; (oogenesis stage S13B, RNA in situ) PMID:1936993; 11 more
- dlg1 (discs large 1): (adult stage, immunohistochemistry) PMID:1651169; (adult stage, immunohistochemistry) PMID:15056617; 9 more
- CycE (Cyclin E): (adult stage, immunohistochemistry) PMID:8843202; (oogenesis, immunohistochemistry) PMID:8843202
- Plp: (oogenesis stage S8, immunohistochemistry) PMID:25142462; (oogenesis stage S7, immunohistochemistry) PMID:25142462; 1 more
- EndoGI: (oogenesis, immunohistochemistry) PMID:19129189
- Vm26Ab: (adult stage, northern) PMID:3132408; (oogenesis, northern) PMID:3132408
- bves: (adult stage, in situ reporter) PMID:17183463; (adult stage, RNA in situ) PMID:17183463; 2 more
- asun: (adult stage, northern) PMID:9799434; (oogenesis stage S10, northern) PMID:9799434
- fru: (adult stage, immunohistochemistry) PMID:10861565
- Ge-1: (oogenesis, immunohistochemistry) PMID:21655181
- Gli: (oogenesis stage S10B, immunohistochemistry) PMID:18267086
- da (daughterless): (oogenesis stage S13D, immunohistochemistry) PMID:8149916; (oogenesis stage S14, immunohistochemistry) PMID:8149916; 20 more
- Sumo: (oogenesis stage S6, immunohistochemistry) PMID:23637637; (oogenesis stage S3, immunohistochemistry) PMID:23637637; 7 more
- rin: (adult stage, immunohistochemistry) PMID:24069162; (oogenesis, immunohistochemistry) PMID:24069162
- Dys: (oogenesis, immunohistochemistry) PMID:17215867; (oogenesis, RNA in situ) PMID:17215867
- Moe: (oogenesis, in situ reporter) PMID:15013797; (adult stage, in situ reporter) PMID:15013797
- Rac2: (oogenesis stage S10, RNA in situ) PMID:23545328; (adult stage, RNA in situ) PMID:23545328; 6 more
- Vm34Ca: (oogenesis stage S9, RNA in situ) PMID:21933960; (oogenesis stage S8, RNA in situ) PMID:21933960; 2 more
- Lpin: (oogenesis, immunohistochemistry) PMID:20977671; (adult stage, immunohistochemistry) PMID:21300783
- N (Notch): (adult stage, immunohistochemistry) PMID:8462854; (oogenesis, immunohistochemistry) PMID:8462854
- Jupiter: (adult stage, in situ reporter); (oogenesis, in situ reporter)
- mir-318: (oogenesis stage S9, in situ reporter) PMID:25786856; (oogenesis stage S10, in situ reporter) PMID:25786856
- ph-p: (oogenesis stage S9, RNA in situ) PMID:28305949; (oogenesis stage S2, RNA in situ) PMID:28305949; 9 more
- vkg: (oogenesis stage S7, immunohistochemistry) PMID:23369713; (adult stage, RNA in situ) PMID:23369713; 4 more
- CrebA: (oogenesis stage S9, in situ reporter) PMID:9178009; (adult stage, transcript expression) PMID:1508208; 3 more
- Art4: (adult stage, immunohistochemistry) PMID:14705965; (oogenesis, immunohistochemistry) PMID:14705965
- mid: (oogenesis stage S8, immunohistochemistry) PMID:27593379; (oogenesis stage S10, immunohistochemistry) PMID:27593379; 1 more
- eca: (oogenesis stage S10, RNA in situ) PMID:17131401; (adult stage, RNA in situ) PMID:17131401; 3 more
- ttk: (oogenesis stage S10A, immunohistochemistry) PMID:19934014; (adult stage, RNA in situ) PMID:23545328; 9 more
- Fas3: (adult stage, immunohistochemistry) PMID:12163413; (adult stage, immunohistochemistry) PMID:26952981; 7 more
- drd: (oogenesis stage S10, immunohistochemistry) PMID:22010830; (adult stage, immunohistochemistry) PMID:22010830; 6 more
- cher: (adult stage, immunohistochemistry) PMID:12885568
- CG1640: (oogenesis, in situ reporter); (adult stage, in situ reporter)
- kay: (oogenesis stage S14, in situ reporter) PMID:25695427; (adult stage, in situ reporter) PMID:25695427
- psq: (adult stage, immunohistochemistry) PMID:8674425; (oogenesis stage S10, immunohistochemistry) PMID:8674425
- alpha-Spec: (oogenesis stage S2, immunohistochemistry) PMID:19850028; (oogenesis stage S8, immunohistochemistry) PMID:26952981; 5 more
- Rif1: (oogenesis, immunohistochemistry) PMID:26022086
- Pvr: (adult stage, immunohistochemistry) PMID:12810594
- pip: (oogenesis stage S10, northern) PMID:9827800; (oogenesis stage S10, in situ reporter) PMID:9827800; 9 more
- Sans: (oogenesis stage S9, immunohistochemistry) PMID:19270738; (oogenesis stage S10, RNA in situ) PMID:19270738; 2 more
- ftz-f1: (oogenesis, immunohistochemistry) PMID:24611773; (oogenesis stage S8, immunohistochemistry) PMID:23637637; 2 more
- CG6191: (adult stage, in situ reporter) PMID:12324946; (oogenesis, in situ reporter) PMID:12324946
- Cp7Fc: (oogenesis stage S12A, RNA in situ); (oogenesis stage S12B, RNA in situ); 6 more
- RNaseZ: (oogenesis stage S8, in situ reporter) PMID:23867108; (oogenesis stage S10A, in situ reporter) PMID:23867108; 10 more
- htk: (oogenesis stage S9, immunohistochemistry) PMID:29367451; (adult stage, immunohistochemistry) PMID:29367451; 1 more
- scyl: (adult stage, in situ reporter); (oogenesis, in situ reporter)
- ref(2)P: (oogenesis stage S7, immunohistochemistry) PMID:25183816; (oogenesis stage S8, immunohistochemistry) PMID:25183816; 1 more
- Pop2: (oogenesis stage S10, immunohistochemistry) PMID:15215893
- pnut: (adult stage, immunohistochemistry) PMID:11884525
- dib: (oogenesis stage S9, RNA in situ) PMID:10976044; (oogenesis stage S8, RNA in situ) PMID:10976044; 7 more
- dco: (oogenesis stage S8, immunohistochemistry) PMID:19223210; (oogenesis stage S9, immunohistochemistry) PMID:19223210
- wit: (oogenesis stage S10, RNA in situ) PMID:23274688; (oogenesis stage S11, RNA in situ) PMID:23274688
- Ank: (adult stage, protein expression) PMID:9348534; (oogenesis, protein expression) PMID:9348534
- shg: (oogenesis, immunohistochemistry) PMID:16129787; (oogenesis, in situ reporter) PMID:15013797; 3 more
- PolA1: (adult stage, protein expression) PMID:1429896; (oogenesis, protein expression) PMID:1429896
- emc: (oogenesis stage S12B, RNA in situ) PMID:16026970; (oogenesis stage S6, immunohistochemistry) PMID:16026970; 56 more
- Ilk (Integrin linked kinase): (oogenesis, in situ reporter); (adult stage, in situ reporter)
- scrib: (oogenesis, immunohistochemistry) PMID:24991805; (adult stage, immunohistochemistry) PMID:24991805
- Med: (oogenesis stage S10, immunohistochemistry) PMID:15857915
- trc (tricornered): (oogenesis stage S7, immunohistochemistry) PMID:22413091; (adult stage, immunohistochemistry) PMID:22413091; 2 more
- loco: (oogenesis stage S10, RNA in situ) PMID:11731228; (oogenesis stage S8, RNA in situ) PMID:11731228
- cype: (adult stage, RNA in situ) PMID:11514451; (oogenesis stage S10, RNA in situ) PMID:11514451; 2 more
- Vm32E: (adult stage, RNA in situ) PMID:1768620; (oogenesis stage S10, RNA in situ) PMID:1768620; 2 more
- Nup154: (oogenesis stage S10, RNA in situ) PMID:11061421
- Asph: (adult stage, in situ reporter); (oogenesis, in situ reporter)
- Gprk2: (adult stage, immunohistochemistry) PMID:9217001; (oogenesis, immunohistochemistry) PMID:9217001
- coil (coilin): (oogenesis, immunohistochemistry) PMID:19158395
- gbb (glass bottom boat): (oogenesis, RT-PCR) PMID:14973291
- Tbp: (oogenesis, immunohistochemistry) PMID:17015475
- baz: (adult stage, immunohistochemistry) PMID:24991805; (oogenesis stage S2, immunohistochemistry) PMID:19962374; 2 more
- CG13083: (oogenesis stage S14, in situ reporter) PMID:31444217; (adult stage, in situ reporter) PMID:31444217; 1 more
- Dg: (oogenesis, immunohistochemistry) PMID:17215867
- Fur1: (adult stage, RNA in situ) PMID:1545235; (oogenesis, RNA in situ) PMID:1545235
- RtGEF (Rho-type guanine nucleotide exchange factor): (adult stage, RNA in situ) PMID:9073073; (oogenesis, RNA in situ) PMID:9073073
- mxt: (oogenesis stage S8, immunohistochemistry) PMID:23716590
- Delta: (oogenesis, immunohistochemistry) PMID:8462854; (adult stage, immunohistochemistry) PMID:8462854
- Galphai: (adult stage, immunohistochemistry) PMID:1782864; (oogenesis stage S10B, immunohistochemistry) PMID:1782864; 11 more
- Pgant35A: (oogenesis, northern) PMID:11925450
- Pur-alpha: (oogenesis stage S9, immunohistochemistry) PMID:22614836; (oogenesis stage S8, immunohistochemistry) PMID:22614836; 5 more
- Tm2: (oogenesis, in situ reporter); (adult stage, in situ reporter)
- sty: (oogenesis stage S9, in situ reporter) PMID:10457022; (oogenesis stage S7, in situ reporter) PMID:10457022; 2 more
- ena: (oogenesis, immunohistochemistry) PMID:11756472; (oogenesis stage S11, immunohistochemistry) PMID:17008069; 1 more
- TER94: (oogenesis, northern) PMID:10564274; (adult stage, northern) PMID:10564274
- if: (oogenesis, immunohistochemistry) PMID:19035354
- Rpt2: (oogenesis, immunohistochemistry) PMID:16410550
- path: (oogenesis stage S9, in situ reporter) PMID:12324947; (oogenesis stage S10, in situ reporter) PMID:12324947; 3 more
- GstE14: (oogenesis stage S8, RNA in situ) PMID:25300303
- Cad74A: (oogenesis stage S12C, RNA in situ) PMID:18708045; (oogenesis stage S10, RNA in situ) PMID:18708045; 12 more
- slbo: (adult stage, in situ reporter) PMID:9463351; (oogenesis stage S10, in situ reporter) PMID:9463351
- ZAP3: (oogenesis, in situ reporter) PMID:25294943
- Myc (Myc): (adult stage, RNA in situ) PMID:14993190; (oogenesis, in situ reporter) PMID:18514182; 4 more
- beta-Spec: (adult stage, protein expression) PMID:9053311; (oogenesis, protein expression) PMID:9053311
- lost: (oogenesis, in situ reporter); (adult stage, in situ reporter)
- nsl1: (oogenesis, in situ reporter) PMID:20095054
- ptc: (oogenesis stage S10A, in situ reporter) PMID:12324945; (oogenesis stage S13, in situ reporter) PMID:12324945; 14 more
- Orc2 (Origin recognition complex subunit 2): (oogenesis stage S10B, immunohistochemistry) PMID:16141238
- stwl (stonewall): (oogenesis, immunohistochemistry) PMID:23341925
- drpr: (oogenesis, immunohistochemistry) PMID:22992958
- bai: (oogenesis stage S8, RNA in situ) PMID:17131401; (oogenesis stage S10, RNA in situ) PMID:17131401; 3 more
- chif: (adult stage, northern) PMID:10477296; (oogenesis, northern) PMID:10477296
- Mettl3: (oogenesis, immunohistochemistry) PMID:21873203; (oogenesis, RNA in situ) PMID:21873203
- Diap1: (oogenesis stage S10, immunohistochemistry) PMID:17464325; (oogenesis stage S1, immunohistochemistry) PMID:17464325; 11 more
- su(Hw) (suppressor of Hairy wing): (oogenesis, immunohistochemistry) PMID:23884443; (adult stage, immunohistochemistry) PMID:23884443
- klar: (oogenesis, immunohistochemistry) PMID:18820478
- Nop60B: (oogenesis, immunohistochemistry) PMID:9829824; (adult stage, immunohistochemistry) PMID:9829824
- Cp7Fa: (oogenesis stage S12A, RNA in situ); (adult stage, RNA in situ); 6 more
- Myb: (adult stage, immunohistochemistry) PMID:15256498
- stg: (oogenesis stage S5, in situ reporter) PMID:11731454; (oogenesis stage S2, in situ reporter) PMID:11731454; 5 more
- tj: (oogenesis stage S9, immunohistochemistry) PMID:23720044; (oogenesis stage S8, immunohistochemistry) PMID:23720044; 4 more
- rpk: (oogenesis stage S10, RNA in situ) PMID:9545267
- Plod: (adult stage, RNA in situ) PMID:23369713; (oogenesis stage S8, RNA in situ) PMID:23369713; 1 more
- LamC: (adult stage, in situ reporter); (oogenesis, in situ reporter)
- nvd: (adult stage, immunohistochemistry) PMID:27310920; (oogenesis, immunohistochemistry) PMID:27310920
- trol: (oogenesis stage S8, RNA in situ) PMID:12203732; (oogenesis stage S6, RNA in situ) PMID:12203732; 6 more
- HmgD: (oogenesis stage S2, RNA in situ) PMID:8018733; (oogenesis stage S1, RNA in situ) PMID:8018733; 5 more
- Sema1b: (oogenesis, in situ reporter) PMID:30385460
- CadN: (oogenesis stage S8, RNA in situ) PMID:18817893; (oogenesis stage S6, RNA in situ) PMID:18817893; 7 more
- Inx3: (oogenesis, immunohistochemistry) PMID:27412523; (adult stage, immunohistochemistry) PMID:27412523

Further genes annotated to more specific terms (107):
twf, Gel, scramb2, Arc1, Six4, Mlc2, exu, tos, dlp, D2hgdh, Cad87A, GstE1, amos, ken, Kal1, Stat92E, CG13297, Mrtf, kug, stau, Cp15, neur, Nrx-IV, nuf, Rab6,
rols, qua, Cad86C, ItgaPS5, cas, Act57B, dally, Yp3, neo, lolal, ItgaPS4, GMF, Mad, Dad, CG7997, Aldh7A1, ImpL2, Nrt, Orc3, GILT1, dome, sn, Met, brat, how,
RhoGEF64C, upd1, CG6340, TpnC73F, Cyp12d1-d, zfh1, CG1631, nahoda, Hr3, Amph, CASK, Pxt, Hex-C, CG11378, btl, Mhc, jim, scb, Vajk4, Nep2, CG14834, rdgB, cib, Eip78C, Mlc1,
Cont, Tie, Spase22-23, stai, Psa, rost, Argk1, Fer1HCH, bt, Cad88C, Hr4, Actbeta, Sobp, kuz, eya, bam, CG16956, Mp20, Cals, Lasp, Rala, Glt, pum, wb, Stam,
Sox100B, psd, up, Skp2, lama, RapGAP1, PIG-T

Structure: follicle cell
One of the somatic epithelial cells that is either associated with the germline cyst to form an egg chamber or connecting the egg chambers (Jevitt et al., 2020). Some of these cells, particularly main body follicle cells, can form ring canals to connect to one another (Airoldi et al., 2011).
Identifier: FBbt:00004904
Parent terms: is a somatic cell of ovariole; is a adult epithelial cell; part of egg chamber
Child terms with annotated genes: border follicle cell (108); centripetal follicle cell (54); polar follicle cell (41); stretch follicle cell (21); stalk follicle cell (16); main body follicle cell (62)
